Organism: Homo sapiens
Source: Gene Ontology annotations
Aspect: biological process
Evidence codes: IEA electronic annotation

Genes annotated directly (1):
- SRC (SRC proto-oncogene, non-receptor tyrosine kinase): involved in, IEA

Further genes annotated to more specific terms (243):
MAP3K7, PLAUR, CCDC88A, ALS2, HES1, ELANE, CLIP3, NEDD9, PSMD10, ETAA1, RIPK1, NRP1, CIB1, KIF14, THBS1, ATG14, AGAP2, MAP2K3, IL21, DDRGK1, RSPO1, TNFRSF18, MMD, FGF7, CSPG4,
FAM20A, LTB, SRCIN1, ECT2, WNT5A, SEMA4D, ZFP91, TOM1L1, CNOT9, XBP1, ERBB4, SPRY2, LTA, RACK1, ARRB1, PIBF1, WEE2, TAB2, ITGB1BP1, ANGPT4, THPO, PRKAR2B, TNFRSF10A, COPS8, IRGM,
RAPGEF2, BMP4, SESN2, TNFRSF10B, PIK3R5, DYNAP, STOX1, FBH1, IL13, IL4R, ANGPT1, UBE2K, IP6K2, CNTF, CARD10, TPX2, CASS4, STRADB, CARD14, CREBL2, DSTYK, MAP2K1, IL18, FLT1, NPTN,
NIBAN1, ANG, ERCC6, ZNF268, IL12A, ZNF622, IL10, S100A12, MAD2L2, PROM2, MST1R, MT3, SDCBP, STK11, PDCD10, IL31RA, CTF1, PRKAR2A, TBX1, ZNF16, STRADA, MIF, RAP1A, SNX9, AREG,
TLR6, WDFY2, PARP14, PARP9, CALCA, CDKN1A, CSF1R, PIK3R6, FGFR3, IL20, TNFSF18, RAC1, CACUL1, MRNIP, HMGA2, BANK1, VEGFB, DOK7, MTMR9, UNC119, MYDGF, PELI2, FLT4, TIGAR, FGF19,
STK4, RIPK3, IL6, FZD7, KDR, TRAF2, TNFRSF1B, CHRNA7, TNK2, TNFSF15, ADCY8, EZH2, GPER1, CHP2, PIK3CA, ADORA1, FLT3, PPIA, LIMCH1, AKTIP, VEGFA, TENM1, RASGRP1, BRAT1, AKT1,
IL15, IL2RG, IL11, IL4, BRAF, ERBB2, PILRB, PRKAR1A, MAPK1, IFNG, ACVR2A, RALBP1, CIMAP3, TRAF4, CD80, FGF2, EEF1A2, EGF, FGF10, PDGFB, BMP2, LACRT, TPD52L1, FGF18, LMO4,
RASSF2, CCNY, RARRES2, LIF, GLMN, EGFR, PIN1, IFNL1, ARL2BP, ODAM, KCTD20, EREG, RHOA, TAOK3, MUSK, TRIM6, FGFR1, NEK10, DHX34, DSCAM, LYN, JAK2, GAS6, ABI1, FGF1,
IL13RA1, ADCYAP1, ITLN1, LAT, MMD2, LILRA5, PRKAR1B, IL34, RAF1, MTOR, PTK2B, MAP2K2, C3, PIK3CG, TNFRSF1A, SIRT1, SASH1, ARAF, IL10RA, MAP3K4, PRLR, TLR3, PTPRC, LCP2, DIPK2A,
PDGFRB, NRG1, IL10RB, DDR2, IGF1, GRB10, KIT, LEP, CRIPTO, MT-RNR1, FAXDC2, SYAP1, JTB, LTBR, OSM, MMP9, HDAC3, WNK3

GO term: positive regulation of phosphate metabolic process
Any process that activates or increases the frequency, rate or extent of the chemical reactions and pathways involving phosphates.
Identifier: GO:0045937
Synonyms: positive regulation of phosphate metabolism; up regulation of phosphate metabolic process; up-regulation of phosphate metabolic process; upregulation of phosphate metabolic process
Parent terms: is a positive regulation of metabolic process
Regulates: positively regulates phosphate-containing compound metabolic process
Child terms with annotated genes: positive regulation of dephosphorylation (5); positive regulation of phosphorylation (240)
